Relations of Homo sapiens RPL3L in curated interaction databases, through Pathway Commons

RPL3L interacts with ANLN (BioGRID) [PMID 31586073]; APP (BioGRID) [PMID 21244100, 21832049]; AURKB (BioGRID) [PMID 31586073]; CCNF (BioGRID) [PMID 33729478]; CHMP4C (BioGRID) [PMID 31586073]; CIT (BioGRID) [PMID 31586073]; CSNK2A2 (IntAct/BioGRID) [PMID 32707033]; ECT2 (BioGRID) [PMID 31586073]; ESR2 (IntAct) [PMID 21182203]; FBXO7 (BioGRID) [PMID 27503909]; G3BP2 (IntAct/BioGRID) [PMID 19615732]; ILF2 (BioGRID) [PMID 33961781]; INAVA (IntAct/BioGRID) [PMID 29420262]; KIF14 (BioGRID) [PMID 31586073]; KIF20A (BioGRID) [PMID 31586073]; LARP7 (BioGRID) [PMID 29845934]; MTMR2 (BioGRID) [PMID 27432908]; PABPC4 (BioGRID) [PMID 26344197]; PLEKHA4 (BioGRID) [PMID 31091453]; PRC1 (BioGRID) [PMID 31586073]; PRKD2 (BioGRID) [PMID 30652415]; PTP4A1 (BioGRID) [PMID 27432908]; PTPN2 (BioGRID) [PMID 27432908]; RBM39 (BioGRID) [PMID 28302793]; RICTOR (BioGRID) [PMID 35973513].
RPL3L interacts with RPL11 (BioGRID) [PMID 26344197]; RPL13 (BioGRID) [PMID 26344197]; RPL14 (BioGRID) [PMID 26344197]; RPL15 (BioGRID) [PMID 26344197]; RPL18 (BioGRID) [PMID 26344197]; RPL18A (BioGRID) [PMID 26344197]; RPL19 (BioGRID) [PMID 26344197]; RPL21 (BioGRID) [PMID 26344197]; RPL23 (BioGRID) [PMID 26344197]; RPL23A (BioGRID) [PMID 26344197]; RPL24 (BioGRID) [PMID 26344197]; RPL27 (BioGRID) [PMID 26344197]; RPL27A (BioGRID) [PMID 26344197]; RPL30 (BioGRID) [PMID 26344197]; RPL36 (BioGRID) [PMID 26344197, 33961781]; RPL37A (BioGRID) [PMID 26344197]; RPL39 (BioGRID) [PMID 26344197]; RPL4 (BioGRID) [PMID 26344197]; RPL5 (BioGRID) [PMID 26344197]; RPL6 (BioGRID) [PMID 22939629, 26344197]; RPL7 (BioGRID) [PMID 26344197]; RPL7A (BioGRID) [PMID 26344197]; RPL8 (BioGRID) [PMID 26344197]; RPL9 (BioGRID) [PMID 26344197]; RPL9P7 (BioGRID) [PMID 26344197].
RPL3L interacts with RPL9P8 (BioGRID) [PMID 26344197]; RPS16 (BioGRID) [PMID 26344197]; RPS18 (BioGRID) [PMID 26344197]; RPS2 (BioGRID) [PMID 26344197]; RPS20 (BioGRID) [PMID 26344197]; RPS23 (BioGRID) [PMID 26344197]; RPS25 (BioGRID) [PMID 26344197]; RPS26 (BioGRID) [PMID 26344197]; RPS6 (BioGRID) [PMID 26344197]; RPS8 (BioGRID) [PMID 26344197]; RPS9 (BioGRID) [PMID 26344197]; TERT (BioGRID) [PMID 33961781]; ZBTB47 (BioGRID) [PMID 33961781]; ZXDB (BioGRID) [PMID 33961781].
RPL3L is in a complex with RNA28S5 (IntAct) [PMID 14681455, 25901680, 26684695, 30075139, 34081545, 36517592]; RNA5-8S5 (IntAct) [PMID 14681455, 25901680, 26684695, 30075139, 34081545, 36517592]; RNA5S17 (IntAct) [PMID 14681455, 25901680, 26684695, 30075139, 34081545, 36517592]; RPL10 (IntAct) [PMID 14681455, 25901680, 26684695, 30075139, 34081545, 36517592]; RPL10A (IntAct) [PMID 14681455, 25901680, 26684695, 30075139, 34081545, 36517592]; RPL11 (IntAct) [PMID 14681455, 25901680, 26684695, 30075139, 34081545, 36517592]; RPL12 (IntAct) [PMID 14681455, 25901680, 26684695, 30075139, 34081545, 36517592]; RPL13 (IntAct) [PMID 14681455, 25901680, 26684695, 30075139, 34081545, 36517592]; RPL13A (IntAct) [PMID 14681455, 25901680, 26684695, 30075139, 34081545, 36517592]; RPL14 (IntAct) [PMID 14681455, 25901680, 26684695, 30075139, 34081545, 36517592]; RPL15 (IntAct) [PMID 14681455, 25901680, 26684695, 30075139, 34081545, 36517592]; RPL17 (IntAct) [PMID 14681455, 25901680, 26684695, 30075139, 34081545, 36517592]; RPL18 (IntAct) [PMID 14681455, 25901680, 26684695, 30075139, 34081545, 36517592]; RPL18A (IntAct) [PMID 14681455, 25901680, 26684695, 30075139, 34081545, 36517592]; RPL19 (IntAct) [PMID 14681455, 25901680, 26684695, 30075139, 34081545, 36517592]; RPL21 (IntAct) [PMID 14681455, 25901680, 26684695, 30075139, 34081545, 36517592]; RPL23 (IntAct) [PMID 14681455, 25901680, 26684695, 30075139, 34081545, 36517592]; RPL23A (IntAct) [PMID 14681455, 25901680, 26684695, 30075139, 34081545, 36517592]; RPL24 (IntAct) [PMID 14681455, 25901680, 26684695, 30075139, 34081545, 36517592]; RPL27 (IntAct) [PMID 14681455, 25901680, 26684695, 30075139, 34081545, 36517592]; RPL27A (IntAct) [PMID 14681455, 25901680, 26684695, 30075139, 34081545, 36517592]; RPL28 (IntAct) [PMID 14681455, 25901680, 26684695, 30075139, 34081545, 36517592]; RPL29 (IntAct) [PMID 14681455, 25901680, 26684695, 30075139, 34081545, 36517592]; RPL30 (IntAct) [PMID 14681455, 25901680, 26684695, 30075139, 34081545, 36517592]; RPL31 (IntAct) [PMID 14681455, 25901680, 26684695, 30075139, 34081545, 36517592].
RPL3L is in a complex with RPL32 (IntAct) [PMID 14681455, 25901680, 26684695, 30075139, 34081545, 36517592]; RPL34 (IntAct) [PMID 14681455, 25901680, 26684695, 30075139, 34081545, 36517592]; RPL35 (IntAct) [PMID 14681455, 25901680, 26684695, 30075139, 34081545, 36517592]; RPL35A (IntAct) [PMID 14681455, 25901680, 26684695, 30075139, 34081545, 36517592]; RPL36 (IntAct) [PMID 14681455, 25901680, 26684695, 30075139, 34081545, 36517592]; RPL36A (IntAct) [PMID 14681455, 25901680, 26684695, 30075139, 34081545, 36517592]; RPL37 (IntAct) [PMID 14681455, 25901680, 26684695, 30075139, 34081545, 36517592]; RPL37A (IntAct) [PMID 14681455, 25901680, 26684695, 30075139, 34081545, 36517592]; RPL38 (IntAct) [PMID 14681455, 25901680, 26684695, 30075139, 34081545, 36517592]; RPL39 (IntAct) [PMID 14681455, 25901680, 26684695, 30075139, 34081545, 36517592]; RPL4 (IntAct) [PMID 14681455, 25901680, 26684695, 30075139, 34081545, 36517592]; RPL41 (IntAct) [PMID 14681455, 25901680, 26684695, 30075139, 34081545, 36517592]; RPL5 (IntAct) [PMID 14681455, 25901680, 26684695, 30075139, 34081545, 36517592]; RPL6 (IntAct) [PMID 14681455, 25901680, 26684695, 30075139, 34081545, 36517592]; RPL7 (IntAct) [PMID 14681455, 25901680, 26684695, 30075139, 34081545, 36517592]; RPL7A (IntAct) [PMID 14681455, 25901680, 26684695, 30075139, 34081545, 36517592]; RPL8 (IntAct) [PMID 14681455, 25901680, 26684695, 30075139, 34081545, 36517592]; RPL9 (IntAct) [PMID 14681455, 25901680, 26684695, 30075139, 34081545, 36517592]; RPL9P7 (IntAct) [PMID 14681455, 25901680, 26684695, 30075139, 34081545, 36517592]; RPL9P8 (IntAct) [PMID 14681455, 25901680, 26684695, 30075139, 34081545, 36517592]; RPLP0 (IntAct) [PMID 14681455, 25901680, 26684695, 30075139, 34081545, 36517592]; RPLP1 (IntAct) [PMID 14681455, 25901680, 26684695, 30075139, 34081545, 36517592]; RPLP2 (IntAct) [PMID 14681455, 25901680, 26684695, 30075139, 34081545, 36517592]; UBA52 (IntAct) [PMID 14681455, 25901680, 26684695, 30075139, 34081545, 36517592].